Cdk12 (Cyclin-dependent kinase 12)
Drosophila melanogaster, GTRD 18.06

Method: at least one ChIP-seq meta-cluster of the factor in the promoter, -1000 to +100 bp from the transcription start site

Bound genes (1):
shot
